NONMMUG010360
Mus musculus, miEAA, NPInter mature

microRNAs (3):
- mmu-miR-10a-5p
- mmu-miR-361-5p
- mmu-miR-486a-5p
